# TG(22:0/24:1(15Z)/20:3n6)

Organism: Homo sapiens
Source: Harmonizome dataset HMDB Metabolites of Enzymes
Set type: metabolite
Association: protein-metabolite associations by manual literature curation
Measurement: association by literature curation

Genes (34):
- APOA1 (apolipoprotein A1)
- APOA4 (apolipoprotein A4)
- APOA5 (apolipoprotein A5)
- APOB (apolipoprotein B)
- APOC3 (apolipoprotein C3)
- APOE (apolipoprotein E)
- CD36 (CD36 molecule (CD36 blood group))
- CEL (carboxyl ester lipase)
- CES1 (carboxylesterase 1)
- CETP (cholesteryl ester transfer protein)
- CPT1A (carnitine palmitoyltransferase 1A)
- CPT1B (carnitine palmitoyltransferase 1B)
- CPT2 (carnitine palmitoyltransferase 2)
- DGAT1 (diacylglycerol O-acyltransferase 1)
- DGAT2 (diacylglycerol O-acyltransferase 2)
- LIPA (lipase A, lysosomal acid type)
- LIPC (lipase C, hepatic type)
- LIPE (lipase E, hormone sensitive type)
- LIPF (lipase F, gastric type)
- LIPG (lipase G, endothelial type)
- LPL (lipoprotein lipase)
- MGLL (monoglyceride lipase)
- MOGAT1 (monoacylglycerol O-acyltransferase 1)
- MOGAT2 (monoacylglycerol O-acyltransferase 2)
- MOGAT3 (monoacylglycerol O-acyltransferase 3)
- MTTP (microsomal triglyceride transfer protein)
- P4HB (prolyl 4-hydroxylase subunit beta)
- PLB1 (phospholipase B1)
- PNLIP (pancreatic lipase)
- PNLIPRP1 (pancreatic lipase related protein 1)
- PNLIPRP2 (pancreatic lipase related protein 2 (gene/pseudogene))
- PNPLA3 (patatin like domain 3, 1-acylglycerol-3-phosphate O-acyltransferase)
- PNPLA4 (patatin like domain 4, phospholipase and triacylglycerol lipase)
- SLC27A1 (solute carrier family 27 member 1)

Link: http://www.hmdb.ca/metabolites/HMDB46619
